Organism: Gallus gallus
Source: Gene Ontology annotations
Aspect: cellular component
Evidence codes: IBA biological aspect of ancestor; IEA electronic annotation; ISS sequence or structural similarity

Genes annotated directly (5):
- RPL10L (ribosomal protein L10-like): part of, ISS; IBA
- RPL19 (ribosomal protein L19): part of, IEA; IBA
- RPL35 (ribosomal protein L35): part of, IEA; IBA
- RPL35A (ribosomal protein L35a): part of, IEA
- RPLP2: part of, IEA

Genes annotated directly: part of, IBA; IEA (22):
- RPL30 (ribosomal protein L30)
- RPL7 (ribosomal protein L7)
- RPL14 (ribosomal protein L14)
- RPL8 (ribosomal protein L8)
- RPL21 (ribosomal protein L21)
- RPL4 (ribosomal protein L4)
- RPL23A (ribosomal protein L23a)
- RPLP0
- RPL18A (ribosomal protein L18a)
- RPL10A (ribosomal protein L10a)
- RPL5 (ribosomal protein L5)
- RPL6 (ribosomal protein L6)
- RPL3 (ribosomal protein L3)
- RPL13 (ribosomal protein L13)
- RPL12 (ribosomal protein L12)
- RPL27A (ribosomal protein L27a)
- RPL29 (ribosomal protein L29)
- RPL37A (ribosomal protein L37a)
- RPL15 (ribosomal protein L15)
- RPL23 (ribosomal protein L23)
- RPL37 (ribosomal protein L37)
- RPL9 (ribosomal protein L9)

Genes annotated directly: part of, IBA (10):
RPLP1, RPL27, LOC107055485, RPL36, RPL36A, RPL39L, RPL31, RPL7A, RPL26, LOC107049046

GO term: cytosolic large ribosomal subunit
The large subunit of a ribosome located in the cytosol.
Identifier: GO:0022625
Parent terms: is a large ribosomal subunit; part of cytosolic ribosome
